# Ectopia Cordis

Organism: Homo sapiens
Source: Rat Genome Database disease ontology annotations
Evidence codes: IAGP association of genotype and phenotype

A rare developmental defect in which the heart is abnormally located partially or totally outside the THORAX. It is the result of defective fusion of the anterior chest wall. Depending on the location of the heart, ectopia cordis can be thoracic, thoracoabdominal, abdominal, and cervical.

Genes annotated directly (2):
- GRIA3 (glutamate ionotropic receptor AMPA type subunit 3): IAGP from ClinVar PMID:25741868
- MYH7 (myosin heavy chain 7): IAGP from ClinVar PMID:25741868

Identifier: DOID:9005713
Parent terms: is a congenital heart disease
